TP63-22573176-HFKS-HUMAN (part 1 of 2)
Homo sapiens, Harmonizome dataset ChEA Transcription Factor Binding Site Profiles

Study: PMID:22573176
Set type: transcription factor binding site profile
Association: gene-transcription factor binding site profile associations from low-throughput or high-throughput transcription factor functional studies
Measurement: association by data aggregation

Genes (4115):
MIR320B1, PIF1, ASGR2, RHOQ, ANKLE2, CFAP54, MRPL49, NLRC5, TRAPPC6A, PLPP3, DNAAF4, LCE4A, ZNF517, OR13J1, TMEM272, LZTS2, SIRPD, TSPAN2, GPR25, BCL11A, USP3, ZSCAN5B, BRPF3, TRMT10B, SLC35D1,
BIN3, HS3ST1, C19orf38, YIPF3, ZFP57, CLCA2, GLRA3, PPP1R13B, USP24, TMEM218, AJUBA, TMEM171, SAMD8, CIB2, FRMPD1, NT5DC2, OPTN, TLK2, HCN2, ELMO1, DNPH1, AJAP1, DOK7, PAMR1, CATSPERD,
MIR199A2, CORO6, PWP2, AIF1, KRT5, HSD17B2, TAB3, PBRM1, TIAM1, PARP3, TCF25, POFUT1, GTF3C2, MIR3074, U2AF2, TUBA4A, LRRC73, QSOX2, LIMS1, AKR1B15, AGPAT4, RP1L1, BIN1, FAF2, ZFPM1,
FBXO41, PPCDC, RFNG, CLSTN1, CAMK1D, GUCA2B, CDCA7, FBXO17, ANAPC4, SLC18A1, PIAS4, CYB5R1, EFCC1, RTTN, ABHD14B, PUDP, ADAMTSL3, DDX31, PLAC9, KCNG2, DIRC3, FLNB, ITGB6, ZNRF4, DEF6,
ARHGEF16, DGCR6L, TUBGCP2, ADGRF4, ITPKB, SPATA31J1, LOC730668, CRIP2, SNORA69, PRICKLE2, ALDH7A1, PINX1, AKR1B10, VPS33B, LRRC52, PHYHD1, CCDC88B, LRG1, CHP1, CHST3, DUSP13B, CCDC90B, EPHA1, NT5C2, TRIM31,
SUSD3, NOC4L, KIAA1614, LDLR, EDNRB, COPE, ALG5, TXNDC2, TMEM91, DYNLRB2, NUP88, KIF12, ELANE, MIR4313, MYL5, MIR1225, ME3, PYM1, SNORA14A, TGM5, GSTP1, MYPOP, PRDM15, DIS3, MAP3K11,
CCDC102A, CIRBP-AS1, NID1, MAP2K3, KHDC1, MYB, C6orf132, AIFM1, SLEAR, RTP5, CLIP2, CASTOR3P, IFFO2, FLVCR1, PDCD1LG2, SRRM3, FLI1, COL5A3, TXNDC5, BRD4, NDUFA11, PLRG1, SHISAL1, POR, TGM2,
AURKA, CES3, MIR195, MIR4312, NHSL2, CTNNBIP1, ESS2, OBSCN, SLC2A11, RALBP1, LRRC45, ATP1A1, SNRNP70, ACACB, ADORA2A, TIMM17A, PITPNA, STMN1, PRKCQ, FOXK1, WNT3A, KRT31, SMC1B, PPP2R2B, RASGRP2,
GUCA2A, CALB2, PWWP2A, LAMTOR1, MIR144, C14orf93, CATSPERZ, IER3, PPAN-P2RY11, TOP1MT, PLCXD2, PHF13, IRX4, KLHL23, SALL2, HES3, ASB13, SDR9C7, UMODL1-AS1, NDUFA12, PKD2L2, IFNAR2, NCF1, ADIRF, MAP6,
MIPOL1, SLCO4A1, EVL, DNAJC8, CDK17, RAI1, MIR26B, CFAP184, ZDHHC18, RIMS4, BUB1B, TMSB10, SLC5A10, GINM1, AVP, LMF2, PKP1, MPHOSPH9, CYP3A5, ACVRL1, IL11RA, PTPN3, BCYRN1, BAHD1, RCBTB2,
CD9, SEMA3B, ATXN3L, IL6R, ANP32A-IT1, PGPEP1L, SELENOV, TIPIN, CFD, BCL9L, ACSM6, PSPH, ANKFY1, MARK3, BCAR3, SGCA, LOC284632, RPL41, FAT2, LRRC56, PCDHGB5, POLR2D, C19orf33, SPARC, PSMD9,
CD99P1, WNT6, PACSIN2, KDM4A, CNOT6, GPR132, NRM, TUBB, TLL2, PPIL1, SFTA1P, PTGIS, RABIF, GEMIN4, PQBP1, DEGS1, CADM4, PRADC1, EHD4, MINDY3, KLF8, FBXO46, PAFAH1B3, ZNF76, LOC400794,
MBIP, UBE4A, UBE2D4, MIR29B2, WNK2, CDH15, VRK1, EIF3M, FAIM, UBE2Z, NRN1L, MAPK15, P2RX6, FOXJ1, OAF, MED31, PBX1, COL9A2, LINC00111, STING1, PDE6B, GPR161, DDHD1, DAB2IP, LAPTM4B,
CLEC4M, FOXO3, FBXL16, TMEM50B, MIR663A, MNX1, ADRA2B, SAFB, POMZP3, LRP4, BRD9, PRKAB1, TRIM14, MIR181A1, ZBTB17, SRD5A3, KCNIP2, SYK, BEST2, PALM2AKAP2, TMC3, CAMKK1, MIR192, EXD1, FADS3,
SHLD2P1, SPACA9, AGAP9, AP3S2, MYL10, ATP5MGL, TADA2A, KRT1, AVPI1, F3, SYMPK, MCF2L, ABHD14A, SNORA67, DPRXP4, RPS21, PMVK, GSPT1, STARD13, PALMD, HSD11B1L, GATAD2A, GNB1, MIR548Q, AMDHD2,
TMF1, GTF2H4, WDR37, SCAP, KCNJ1, F12, NMNAT2, GCN1, IL12B, ANGPT4, LCTL, NAGK, PDE6D, SNORD24, ABCA8, SYNGR2, YTHDC1, FBXO25, NFIB, GSAP, SLC8A1, POM121C, ODAD2, AK2, MAEA,
WASF3, MTA3, HOXD8, EPHA6, ZSCAN25, STAT4, LEKR1, FMNL3, ITGAE, FLNA, MIR449C, S1PR2, RCAN1, ADORA2A-AS1, CUL9, GRK7, NUAK1, TMEM131, IFI16, ZBTB7A, CORO1C, ZMAT5, FABP4, MPV17L, KRI1,
DIPK1A, CENPA, ETS1, FTSJ1, NANS, CYB5D1, LOC388942, AOPEP, DMD, MIR3193, CAPN14, FAM20A, TXNDC11, AMMECR1L, ST3GAL5, CLEC4GP1, GLRX3, MIR449A, DISC1, DNMT3A, MB21D2, SNAR-G1, LETM1, KCNJ15, OVOL1,
GRTP1, ABLIM3, C17orf67, COL7A1, PYDC1, NACAD, PCDHGA5, MYRF-AS1, SPIRE1, CDHR2, ZFP42, COPZ2, FCRLA, MIRLET7A2, HTR7, ZGPAT, LOC653653, PLEKHM2, SMPD2, ASB1, PCDHGA6, ZNF683, MYH6, TIMM17B, C12orf71,
DPM3, RDH11, ADARB2, CSH1, ZMPSTE24, METTL25, MMAB, PDE6H, CREB3L2, FLJ44635, OR6B3, MICAL1, ITGA3, CCL14, IL4R, DRC2, SARM1, ZNF358, FLJ12825, SEM1, PDPK1, DISP2, PDPR, ZBED8L, FMO5,
ARID5B, NBEAL1, OTUB1, COMMD7, MANBAL, ZNF395, PHLDB2, NYAP1, RPUSD2, KCNA7, IL38, AGPAT2, ERICH6, PCDHGA8, OPN5, ZNF526, C2orf42, HSPB9, CFAP20, DUOX2, ADCY4, CCAR2, TXNIP, MTM1, ZDHHC7,
SLC1A3, TPP2, NTMT1, GBGT1, FKBP9P1, PGS1, OVOL2, RNASEK, ADGRF1, MIR1244-3, BBS10, IL1RN, TMEM201, MAML2, TMCC1, ZNF503-AS2, ANLN, CBL, SYTL1, CPXM2, GRINA, SLC29A1, CFAP418, BACC1, CCDC88C,
ADGRF5, CHST5, ZNF394, KRT33A, ADAD2, C2CD2, HOXC5, UTP25, DDX51, FSTL5, EPN3, OSBP2, TSPO2, FBXL20, RHBDL1, GPR68, ZNF580, PYGO2, CYB5B, ZNF155, KCNK7, CYSTM1, ZNF7, GPBP1L1, DSG1,
PDP2, DHRSX, TTC28-AS1, ZNF282, CDK2AP2, HOXC13, CHAF1A, VSX2, ZBTB4, L3MBTL3, ATG4D, DTX2P1-UPK3BP1-PMS2P11, MIR320A, C1orf56, NKAIN1, EXPH5, PMF1, C1orf220, TRIM29, OTUD7B, WNT2B, PLA2G4B, CREB3L1, ADAP2, ADAMTSL4,
C6orf163, HRH1, TMEFF2, NPR2, TMEM278, LINC01590, BIRC3, KCNIP3, AGAP3, DNAAF1, NCBP3, PLAUR, LAD1, SULT1C2, EFCAB6, SIVA1, AP3D1, CACNA1I, RPA2, KLHDC8A, STAB1, SP1, PELI1, ARV1, UGT1A7,
FRMD4B, CRYBG1, ANKEF1, OIT3, METTL22, GUCA1A, POLR3G, H2BC10, MTCH1, PTCRA, MIDN, HLF, PRG1, DTNB, FAU, FRMD1, CBX1, KCNJ5-AS1, POLR2J2, CSTPP1, CCL27, CACNA2D2, DYNLRB1, EMILIN1, PRKCA,
MIR449B, ZNF430, C17orf100, MIR29C, MIEF2, MAPKAPK3, BPI, NMNAT3, PHTF2, ALOX12, ATP5MC2, ZNF25, C2orf76, CPO, HOXD13, TXNDC17, CPQ, RNU6ATAC, TMEM45B, SIK3, SLC7A14, TCF7, SNORD36C, RHOF, AP1M2,
DMTF1, WWTR1, PRKAB2, MEF2D, BEGAIN, CYP2W1, RNASE12, MIR143, LINC00163, LY6E, ZP4, SLC1A5, S100A13, SNX31, SHMT2, SLC2A4RG, PPP1R12B, TPM4, FLOT2, TPST1, WRAP73, TTC7A, DUS1L, LINC00160, CLDN23,
GDA, TOP1, ERG28, CBR1, AHSG, DBIL5P, PHGR1, MEMO1, KIZ, SLC29A2, TREH, SFRP1, CCDC157, HEG1, ARHGEF35, RRP1, KLHL36, RNF151, ATP6V1H, SYDE2, GNL1, RAB29, KCNB1, IL34, KIRREL1,
MUC2, SNCA, KLK5, USP28, ZNF532, RIBC2, CALML3, ATP10D, GTF2H2C_2, GDPGP1, KMT2E, EDIL3, SHKBP1, MIR575, RAB3IL1, MAT1A, ME1, MIR583, TBC1D14, RASEF, SERGEF, SPEM2, ARAP1, RNF175, FCF1,
LAMA4, MSRB1, TACSTD2, YTHDF3, S100A1, IZUMO4, ATP5MC1, DGCR11, TMED9, ZNF827, MIR4262, SLC10A2, ELF4, LPAR1, FOXA3, PDLIM1, ITLN2, VWA3A, AGPAT4-IT1, MIR339, PRPSAP2, LMAN2L, LOC643201, SHISAL2B, ADH7,
DIPK1B, ANXA2, CHMP1A, CEBPG, AKR1E2, CPSF4, GABRR3, PPRC1, KCNS1, PCDHGB1, BTN3A1, MAGI1, SHF, CHST11, CMTM5, LOC100130872, STAR, LBP, PFKFB3, TAF8, ABCC5, IRF5, SLC38A5, PRR21, DRC10,
AGAP11, RPS6KA6, SLC18A3, DBI, CAMSAP1, PLXNB3, LMO7, PTGFRN, TGFB3, RBP1, GOLGA4, CCDC32, SRGAP3, SLC7A11, LRP1B, WDR24, HRH3, PTGS2, COL4A2, FOXRED2, DLGAP4, PEX14, ANXA13, TRIM73, RAC1,
SCN9A, GIT1, PPP1R14A, ZCCHC8, RPL31P11, CRYBB1, KIF17, CRY1, TNC, MRPL43, CSDC2, TRIM56, GDPD5, DUSP4, CDKN2D, AFF1, ATRN, UBAC1, LYSMD4, PCDHGB2, GOLIM4, KLF3, MDC1, IFIT2, FZD6,
NOXA1, SPSB4, TP53I13, BRCA1, RNF157, PIN4, RNF128, CKMT1A, RPLP1, RIMS1, ANP32A, LRIT3, S100A16, ZNF658, CKB, CALCOCO1, MS4A10, IFI27L2, CABP7, ELMO2, REN, CYCSP52, IRF6, MIR615, LPAR3,
FAM178B, VIRMA, PWWP2B, CHRNB1, CDRT15L2, PCCB, PI4KAP1, DUSP29, NASP, ORMDL3, LGALS9C, INKA1, UGT1A10, PTPA, FOXP2, LINC00523, TMEM120B, CPAMD8, GAL3ST3, ISG15, SYPL1, DNAH2, RNF152, NAPEPLD, PRSS54,
SNORA78, LOC541473, SGK1, BCAP31, RASL10B, ORAI2, SLC9C1, MRPL14, NOL6, SLC35G6, LOC401052, FAM174C, FERMT1, OCIAD2, MTMR14, KIAA1958, TMEM222, ZHX3, E2F8, C4A, B4GALNT4, FANCI, HSPA12B, ST3GAL3, ATP5F1D,
PSD3, MBNL2, FAM219A, COLGALT2, SPRR1A, ETNK2, PYROXD2, ZNF34, RAB7A, XPNPEP1, PLA2G4D, WFDC5, CAPNS2, SERPINB11, TCF21, INS, CNGB1, SLC13A2, PCDHGB7, CIMIP6, CCDC62, BCOR, SEL1L, HCRTR1, TNFSF4,
PTPN9, CYMP, DAZAP1, LOC440028, MASP2, SLC26A1, SNORD36A, PSMG3, CSF3, HBS1L, MIR193A, SLC66A2, SLC22A7, PRR34, RNF38, RPL36, FAM111A, TMIE, TMEM42, GRAP, FLJ40194, LOC100093631, MIR3199-2, ACSL1, SRRM5,
MPP4, ASH2L, PGAP4, TMEM266, KLC4, KIF18B, PIGM, HCG22, MMP10, SF3B6, GPD2, AKTIP, TMEM89, TYW1B, TEX101, SPIDR, CPNE5, MYLK, SLC7A8, LOXL1, MYL12A, NPNT, BTBD2, PRICKLE3, SACK1F,
AQP7, BEND5, DNTT, TEDC1, EDARADD, CFAP300, PGBDF, TNP2, MTRF1, LCE5A, IFT140, NID2, HIPK2, LRRC8E, EID2B, PDIA2, STX6, LPIN1, C18orf54, DCXR, CKMT1B, CENPB, RARG, CNOT12, STN1,
ZNHIT2, JAG2, TMEM51-AS1, BDH1, CCNL2, PYCARD, NPAT, CLEC2B, MICAL3, PLA2G3, POLR2J3, DSTN, MTERF2, MRPS6, NEDD4L, AFF3, CPA6, WNT7B, UBLCP1, SCFD2, SRCIN1, KCNK6, URB1, SYNPO2, GRHL1,
MGME1, SDC1, UBE2U, TYW1, FGF22, PCDHGA3, C11orf71, MCAT, HK2, MYCBPAP, COX19, NOL11, PDZK1P1, KIF25, MLXIP, SNORA5A, MYNN, AMOTL1, ZFP62, SLA2, METAP1D, ECSCR, ANKS1A, SEMA4G, MT4,
WNT4, CYRIB, SERPINH1, FUT5, RGS14, TMEM154, RAPGEF5, ATP5MG, MYRF, TSC1, CA5A, B4GALT7, LEMD2, MIR454, CFAP263, FXYD5, TRPM7, KEAP1, IL20RA, SPDYC, TENM2, STXBP1, TUBG1, ZXDB, RNF135,
CBY3, ZNF702P, SLC2A9, CCDC54, GTF2F2, TMCO4, PTBP1, AP1B1, TBC1D1, PRDX5, RIN2, N4BP1, R3HDM2, ZCCHC3, LYNX1, ATP5MF, PDXP, PKMYT1, MCRS1, IRX2, GATAD1, TRMT61A, SPNS2, IKBKE, CHD3,
LOC100129046, XPO6, LIMS3, CEBPE, KDM6B, SLU7, SENP3, RNU12, SGCE, LOC148413, TIMMDC1, CABLES2, DSC3, ZFYVE21, KLHL6, EFCAB9, DNAH1, PXMP2, ALKBH4, HM13, CIRBP, SLC24A3, UMPS, SLC12A8, GFI1B,
IRAK2, P2RY11, ANKRD35, MOG, ARTN, MIAT, FHIP1A, CATSPERT, COL18A1, BLCAP, SKOR1, ASAP2, KAT2A, MESD, SH3TC1, ARHGEF7, GMPR, SULT1A1, CBX5, TULP1, UBL3, FREM2, MARK1, PAQR7, CFAP92,
FXN, SP6, LOC728554, CCNH, OARD1, NRP1, SPATA21, SORT1, ATG7, MIR3120, TMEM102, TTC1, LAMB4, DLX3, EDAR, PEX16, MAML3, TELO2, TRPC7, FAM110A, LINC02870, CATSPERQ, SMAD6, SFXN5, CTNND1,
GINS2, FABP7, TRAF3IP2, ATF7, RPL10, WDR5, CCDC14, NME9, CHST14, DAPP1, MPZL1, TRIOBP, RASSF10, CD276, RNF220, ARHGDIG, ZNF230, CRTC1, SMPDL3A, INTS15, TNFRSF25, GBX2, FAM222A, SHLD1, UBE2D1,
BDNF-AS, H4C8, TBC1D12, KPNA6, IFT54, COL19A1, ZC3H10, ZNF513, AP2B1, APLN, LAMA5, ACER2, ADTRP, LOC100131496, REPIN1, KIAA1586, NHLRC4, KLHL30, HAUS4, SLC45A4, SPEG, MIR497, KIAA1328, PIK3CB, PXN,
MOCS1, PTMA, RHBDD2, EHD2, EEF1G, CHRNE, TRAK1, ULK4, CYP24A1, CDK18, PRMT2, EFNB2, HERPUD1, RAB15, SPDYE1, ECHDC3, SART3, KRCC1, SLC6A11, MIR580, INIP, ATM, RPL7L1, CD44, DROSHA,
LOC100128398, SLCO3A1, CYP2D7, CFAP97D1, ATP6V0A1, PLA2R1, GRK2, LIMS3-LOC440895, IQSEC1, DNAJB4, LDB1, ENOX1, FBP1, CYB561A3, SNRPD3, SPATS2L, SLC20A2, LOC646870, STRN4, B9D2, CBFA2T3, NFATC4, MYH9, METTL13, ZNF584,
TNFSF10, NNAT, NUDT18, DEDD2, VWA1, FLRT1, ABAT, ATG2A, RBFOX2, MIR345, CCDC74A, NCS1, STK16, KRT33B, MIR194-2, HIGD2A, FBXO42, ZKSCAN5, ALLC, LARGE2, JMJD8, SH3BP1, CCL8, L3MBTL2, PI4K2B,
UBAP1, KDM4E, KTN1-AS1, ZMYM1, SNORA5C, LGALS3BP, UFM1, WASF1, ABCC3, CD99L2, ATP6V0D1, GTF2H2C, LONP1, KRT8, CSTA, MUC6, FNDC3A, TMEM39A, LTBP2, MIR548G, CDHR3, DELE1, EZR, HIVEP2, TBC1D19,
LINC00173, MIR4322, KRT16P3, PARVA, TEX56P, ALMS1P1, PCDHGB6, CD84, DDX59, ATP8B2, CCDC28B, CDH3, NOX4, INPP5A, ARHGEF4, SEMA4B, TMEM140, CCNF, PARK7, ERG, KCNK4, NISCH, SLC22A16, RIPOR1, TMOD2,
MIOX, DGKI, AIFM2, MIR1231, SYNRG, MAP2K7, ERICH4, OXR1, RIPK1, STAT3, GSDMC, ROCK1, MIR138-2, F11R, CDC42SE1, KCNK15, SNORA50C, PBX3, ZNF3, ID1, HNRNPA1, IPO13, CRCT1, IDI1, ZFAND3,
AACS, PTPRG, RHOT2, NOX1, ZNF267, MIR1976, LMAN1L, CEP152, HSPA4L, CIMAP1C, SURF1, SWAP70, LCE1B, ADAMTS15, ELK4, LSM6, MAP3K12, RPL3L, FBP2, RDX, SEMA4C, SMYD2, ITPK1-AS1, VIT, C3orf18,
NPC1, SUN2, ASB18, NTN3, MUC17, LOC285593, GMCL2, SNORD69, ST7L, GLIS3, IL40, GPX3, MGAT5, PDCD4, CASQ1, CLCA3P, PI16, HOXD11, LOC646268, KCNG4, ANKRD22, NMRK1, PLXDC2, LRRC8C, EXOSC7,
FUS, KRT9, ATP1A1-AS1, NIN, PRDM5, ARMC9, EMB, SRSF4, RPRD1A, DOP1B, MYO18B, TP53I3, RASIP1, SDHAP1, ADGRG1, FAM25C, APC2, CRB2, ZNF319, LANCL3, SDHAP2, PRRC2A, TMEM52, MED24, MISP,
GRAMD4, PLCB3, DIP2B, STAC3, LNX2, DMPK, PIGG, GPHRB, LBR, LCE2A, LTB4R, IPPK, PHGDH, IP6K3, EIF1AD, SAMD3, UGGT2, PITPNC1, CTNNA2, IL36B, XKRX, EEIG1, STK10, SCARA3, KCNH3,
TNNC1, WHR1, CTDSP1, KYAT1, YWHAQ, RAB11FIP4, IL12RB2, AP2A1, MN1, RAB22A, PRR22, PRDM2, RRP9, GRK3, NME7, WLS, SNORA64, TMEM88, HERC3, TMEM8B, PDE6A, KATNA1, ETV7, TRHDE, CARM1,
LRRC34, BAALC, ZNRF2, SLC52A1, EIF2B2, FBXW2, RASSF5, SEC14L5, DSC2, SCRN1, ARSI, AMPD3, PITPNB, METTL16, AIP, OXT, FAM221B, TRIM74, SPRED2, DNMT3B, NLGN2, MMRN2, SPECC1L, RNF217-AS1, HSPBAP1,
PSG4, CANT1, INPP4B, HCP5, AUNIP, VPS53, DPP9, TAF15, CORO2A, SLIT3, POLR1A, BDKRB1, TRIP12, AMBP, RELT, ESPNL, XKR6, MXRA5, VMA21, TMEM268, GNAO1, RFPL4B, SLC39A10, MEF2A, COL5A1,
OPRD1, BCL7A, MIR2117, USO1, TMEM231, NNT, SCARA5, GAS2L2, KRT7, PLCXD1, AREL1, MIR1228, CCDC144CP, RNH1, FOLR1, DUS3L, HUS1B, LRWD1, SHB, POU5F1B, TANGO6, POLR3E, MIR214, WDR33, ERICH1,
TPCN1, PTAFR, IGF2R, MEOX1, IFT43, ANAPC7, GNL3, DNAJB1, LBH, JADE2, ZDHHC1, PI4KAP2, GSK3A, BORA, MRPL20, FER1L5, GATB, TAS2R60, FAM53B, FHIP2B, TNPO3, FLOT1, LIME1, POLR3GL, CPNE9,
EFNB1, KIF24, PSMA7, MFN2, DFFA, PCSK9, MIXL1, KASH5, EBAG9, HADHB, ADSS1, SCML4, GPR62, CDCP2, MTUS1, FMNL2, CD93, SPINT2, PEG10, ZC3H14, CRISPLD2, TACC2, CCNQP1, FAM120B, TMEM216,
H1-10-AS1, FILIP1L, SLC22A11, PKP2, FCMR, DAD1, PPP1R3G, PSMC3IP, CSHL1, CSRP2, ARHGEF17, RPSAP52, NFIX, ADGRG5, KREMEN2, CDH4, RARA, GPR146, EPPK1, CEP128, GOLGA1, LOC100129148, MIR1286, ZNF195, C17orf107,
SLC5A11, ZFYVE9, FAM27C, XPNPEP3, DDX49, PCCA, BPGM, BTN2A3P, HIVEP1, CMTM1, MEAK7, LOC148696, PPAN, GABBR2, RNF217, FAM168A, WDR41, MORC3, MSTO2P, KRT77, YIF1B, CEP120, C22orf31, RPS2, ZNF366,
NRG2, NIPAL2, MIR4279, LOC339529, RPH3AL, LIN9, MIR1293, GFOD3P, EXOSC1, GRAMD2A, BRINP2, PCYT1A, SND1, SH2D5, RPLP0, IL25, LPP, LINC00112, MRPL1, ITGAL, SUPT4H1, SF3B2, LIMD1, TNFSF15, TFAM,
POLR2J4, TMEM79, HNRNPAB, ARHGAP25, MIF, ABCC11, PCDHGA11, CTNNAL1, EXOSC8, HOXC6, MIR145, PMM1, IGF1, SYT7, PAQR4, PTGES, SHH, MIR27B, RYK, CCDC17, KCNC1, KIF16B, SLC7A5, USB1, PERP,
SERPINB2, PHEX, PLA2G4E, SYN2, NOBOX, LIPG, SOX6, EFHC2, VDAC2, LPCAT2, FXYD2, KLK6, TEAD3, SLC1A4, MIR1182, CGB8, KCTD15, SH3PXD2A, PLAT, ZNF222, BAIAP2, MIR1287, VAPB, NFAM1, KIF1C,
GNAQ, PLEKHG6, ITPR3, AKT1, TNFRSF17, NOS1, CENPT, MED27, PICALM, MAPT, PLA2G4A, MIR938, NOX5, CLEC10A, DGCR2, ANKRD13D, PRM1, TET3, NSUN5P1, USP40, FAM99A, DUSP14, CCDC134, MICOS13, VTI1B,
LOC150776, NAA20, TMEM138, PPARD, PMEL, LINC02902, CCDC73, SIGLEC15, PML, SEC24B, AGBL5, VPS54, NUMA1, CCNDBP1, SYNGR1, OCA2, GP1BA, SPSB1, ATXN10, PFKP, FREY1, LHX3, HTR1D, RSPRY1, MASP1,
S100PBP, LOC100133091, DENND11, CHTOP, RPS14, NSD2, RIC8B, ZSCAN22, HINT2, NARS2, PUS1, PMS2CL, CLCN1, TPST2, LINC02913, PHC2, DPF2, CTBP1, CRACDL, CIDEB, DSC1, MACROD1, IL20RB, SLC44A3, KLHDC4,
MFAP5, TMEM259, GALNT3, COIL, WFDC12, GARIN4, DCUN1D1, EOGT, ADCY10, AHNAK2, NEK1, ATRX, COASY, TMC8, LGALS9B, CIT, CSGALNACT2, AP3M2, LOC100422737, PHKA2, TXNDC8, ZNF324B, MAT2B, SLAMF7, CEP44,
OCRL, LRRC8A, ABCA7, D2HGDH, PROSER2, MAGIX, IGSF9, WNT2, LINC00174, EHBP1L1, SLC39A11, SLC25A28, MET, ZNF132, SNORD19B, LRRC36, MIR122, DGLUCY, LRTOMT, POLR2J, SLC50A1, ABI3BP, LOC100133920, PCDHGA10, MVK,
PLP2, ADAP1, DTHD1, MCF2L2, MIR589, TNFSF11, BCL2L13, SLC45A1, NUP188, SPPL2A, MYORG, MIR3199-1, PSKH1, NFKB1, NOP9, FRAS1, NSMCE1, C1orf21, SCARNA14, COA1, CAV2, SPTBN5, CTCF, POFUT2, MYO18A,
CABCOCO1, FAM86C1P, ZFAT, OTUD5, TGFB1, CCR5, EIF4E3, CRIP1, NSG1, PNPLA1, COPS7A, GUF1, PEBP4, DESI1, ITPRIP, LOC645166, PDXDC2P-NPIPB14P, CRYBG2, STUB1, CCL16, CTXN1, COLGALT1, ERP27, AANAT, SIGIRR,
CTSH, PHYKPL, COX6A2, SETD4, CUL1, CASTOR1, ADAMTS16, NCKAP1, RYR1, SP2, LZTS1, WDR45B, EGFR, SLC9A1, ACVR1B, MAP1LC3B2, KANK1, ANXA11, HTRA3, RNF126, GNAI2, PDIA5, S100A14, UPK1B, PRAM1,
BLID, CPED1, FBXO32, LOC441204, PEF1, SNORD19, IL31RA, MIR631, SPCS1, ELF3, PGAM1, CDK5RAP1, PRM3, E2F3, ADCK2, SLX9, ZNRD2, TTLL7, MIR711, SOST, HRNR, SLC16A5, IL16, CLPTM1L, GRN,
CLTB, COX7A2L, MAPK8IP1, MED16, LCOR, BCL2L11, PANK1, MLX, ADM2, UNC13A, PCNX3, NSUN6, SNORA49, TCF7L1, NAE1, PCBP4, ZNF710, GRID1, GUCA1B, ASXL2, MACC1, GPN2, EML5, PABPC1, FKBP9,
GTF2I, PKD1, GON4L, ANKRD13B, LOC284837, SMIM11, SLC22A23, SAR1A, SOCS1, PDLIM4, KRT16P2, NHEG1, ATP1B3, PHB2, DHX33, CABP2, RPS6KA1, FAM81A, SERPINF2, TK2, SFT2D3, DYSF, PCDHGA12, KNCN, DSG2,
FAM151A, CYTH4, UBTD2, NKPD1, SHISA7, LUZP1, HK1, UGT1A5, PRKCZ, GRAMD2B, DCP2, ZNF33A, RPS4X, C20orf96, ZNF321P, DIP2C, ZNRF1, PLEKHA6, SLC37A3, SPMIP6, CASKIN2, SYNPO, SH3BP4, RANBP3, TTC7B
